# abnormal epiphyseal plate morphology

Organism: Mus musculus
Source: Mouse Genome Informatics, Mammalian Phenotype annotations of single-gene genotypes

any structural anomaly of the cartilaginous center of ossification on the bones permitting growth of the bone in both directions during development

Genes whose perturbation gives this phenotype (31):
- can (cartilage anomaly): can/can PMID:5548212
- Chst11 (carbohydrate sulfotransferase 11): Chst11<Gt(PT-1)1Wran>/Chst11<Gt(PT-1)1Wran> PMID:16079159
- Clec3b (C-type lectin domain family 3, member b): Clec3b<tm1Umw>/Clec3b<tm1Umw> PMID:11604516
- Col11a1 (collagen, type XI, alpha 1): Col11a1<cho>/Col11a1<cho> PMID:4100752
- Col27a1 (collagen, type XXVII, alpha 1): Col27a1<tm1.2Rpbh>/Col27a1<tm1.2Rpbh> PMID:22206015
- Col2a1 (collagen, type II, alpha 1): Col2a1<Rgsc856>/Col2a1<+> PMID:21538020; Col2a1<Rgsc856>/Col2a1<Rgsc856> PMID:21538020; Col2a1<Lpk>/Col2a1<+> PMID:22028304
- Ddr2 (discoidin domain receptor family, member 2): Ddr2<tm1Kln>/Ddr2<tm1Kln> PMID:11375938
- Fam20c (FAM20C, golgi associated secretory pathway kinase): Fam20c<tm1Lex>/Fam20c<tm1Lex> PMID:22732358
- Fgfr3 (fibroblast growth factor receptor 3): Fgfr3<tm1.1Iwa>/Fgfr3<+> PMID:11406607; Fgfr3<tm1Led>/Fgfr3<tm1Led> PMID:8601314; Fgfr3<tm1Llm>/Fgfr3<+> PMID:19073250; 1 more
- Gli2 (GLI-Kruppel family member GLI2): Gli2<tm1Alj>/Gli2<tm1Alj> PMID:19815519
- Gnptab (N-acetylglucosamine-1-phosphate transferase, alpha and beta subunits): Gnptab<tm1Kkol>/Gnptab<tm1Kkol> PMID:24127423
- Gusb (glucuronidase, beta): Gusb<tm1Sly>/Gusb<tm1Sly> PMID:12403825
- Id4 (inhibitor of DNA binding 4): Id4<tm1Fsky>/Id4<tm1Fsky> PMID:20628571
- Kat6b (K(lysine) acetyltransferase 6B): Kat6b<Gt(pKC199)1Pgr>/Kat6b<Gt(pKC199)1Pgr> PMID:21804188
- Mgp (matrix Gla protein): Mgp<tm1Kry>/Mgp<tm1Kry> PMID:23994172
- Mir140 (microRNA 140): Mir140<em1Tkob>/Mir140<em1Tkob> PMID:30804514; Mir140<em1Tkob>/Mir140<+> PMID:30804514
- Mitf (melanogenesis associated transcription factor): Mitf<Mi-Or>/Mitf<Mi-Or> PMID:7495310
- Opa3 (optic atrophy 3): Opa3<m1Votr>/Opa3<m1Votr> PMID:22869679
- pad (paddle): pad/pad PMID:7183705
- Pax8 (paired box 8): Pax8<tm1Pgr>/Pax8<tm1Pgr> PMID:17932107
- Postn (periostin, osteoblast specific factor): Postn<tm1Sjc>/Postn<tm1Sjc> PMID:16314533
- Rgs10 (regulator of G-protein signalling 10): Rgs10<tm1Ypl>/Rgs10<tm1Ypl> PMID:17626792
- Slc35a3 (solute carrier family 35 (UDP-N-acetylglucosamine (UDP-GlcNAc) transporter), member 3): Slc35a3<em1Tfric>/Slc35a3<em1Tfric> PMID:37053259
- Slc39a13 (solute carrier family 39 (metal ion transporter), member 13): Slc39a13<tm1Thir>/Slc39a13<tm1Thir> PMID:18985159
- Smad3 (SMAD family member 3): Smad3<tm1Cxd>/Smad3<tm1Cxd> PMID:11285272
- smc (spondylo-metaphyseal chondrodysplasia): smc/smc PMID:4066480
- Smpd3 (sphingomyelin phosphodiesterase 3, neutral): Smpd3<fro>/Smpd3<fro> PMID:8456819
- Snx10 (sorting nexin 10): Snx10<tm1a(EUCOMM)Raba>/Snx10<tm1a(EUCOMM)Raba> PMID:25811986
- Thrb (thyroid hormone receptor beta): Thrb<tm1.1Syc>/Thrb<tm1.1Syc> PMID:12677005
- Tnni2 (troponin I, skeletal, fast 2): Tnni2<tm1Sgao>/Tnni2<tm1Sgao> PMID:25340332
- Tshr (thyroid stimulating hormone receptor): Tshr<hyt>/Tshr<hyt> PMID:17932107

Further genes annotated to more specific terms (156):
Lep, Pthlh, Col11a2, Tle4, G6pc1, Phex, Tnfrsf11a, Fgf18, Nlrp3, Csf1r, Esr2, Alpl, Prg4, Ltbp3, Ptpn2, Aktip, Ebf1, Slc4a4, Ccn2, Gsx1, Arsb, Spred2, Prkcd, Slc10a7, Zfp521,
Vangl2, Casr, Tcirg1, Pth1r, Mex3c, Cyp27b1, Crtap, Ncdn, Ror2, Creb3l2, Atf2, Mmp9, Fgfrl1, Lgals3, Fgf23, Ext1, Npr3, Snap25, Ihh, Pitx1, Fgf21, Tnnt3, Mbtps2, Glg1, Tm7sf2,
Galns, Gsn, Xylt1, Thra, Prrx1, Gpc6, Adam17, Irs1, Pkdcc, Asah1, Slc37a4, Tmem53, Smarcal1, Src, Adamts17, Ift80, Ctsl, Cant1, Tent5a, ocd, Ebf2, Foxc1, Matn3, Cemip, Spry2,
Tnfsf11, B3glct, Chad, Lasp1, Gdf5, Fgfr2, Cav1, Cdkn1c, Ghr, Chsy1, Twsg1, Fosl2, Chd4, Sox9, Prkg2, Pkd1, Egr2, Cilk1, Evc2, Col10a1, Fos, ahlg, Gy, Spin4, Slc35d1,
Dmp1, Flnb, Dym, tsl, Hdac4, Gulo, Hspg2, Comp, Ggt1, cby, Esr1, Nfix, Npr2, Matn1, Nos3, Bpnt2, Adamtsl2, Nppc, Csgalnact1, Adamts10, Poc1a, Lbr, Arid5b, Vdr, Igf1,
Msx2, Cbs, Csf1, Prkar1a, Ctsk, Socs2, Idua, Papss2, Kl, Tns3, Hapln1, Tnfrsf11b, Asap1, Tmem263, Sfrp2, Evc, Mmp13, Itga10, Runx2, Acp5, P3h1, Dusp6, Scube2, Sik3, Intu,
Mmp14, Kdm6b, Pth, Clec2d, Slc26a2, Ifitm5

Identifier: MP:0006395
Synonyms: abnormal epiphyseal cartilage; abnormal epiphysial plate morphology; abnormal growth plate morphology
Parent terms: is a abnormal skeleton development
Child terms with annotated genes: abnormal long bone epiphyseal plate morphology (173); abnormal vertebral epiphyseal plate morphology (8)
